Disease: autosomal dominant dyskeratosis congenita 6
Species: Rattus norvegicus
Database: Alliance of Genome Resources disease annotations
Description: A dyskeratosis congenita that has material basis in an autosomal dominant mutation of ACD on chromosome 16q22.1.
Identifier: DOID:0070023
Synonyms: ACD-RELATED SHORT TELOMERE SYNDROME; DKCA6
Parent terms: is a Autosomal Dominant Dyskeratosis Congenita
Evidence codes: IEA electronic annotation

Associated genes (1):
- Acd (ACD, shelterin complex subunit and telomerase recruitment factor): implicated via orthology, IEA based on ACD (Hsa)
